cyclic-nucleotide phosphodiesterase activity
Candida parapsilosis CDC317, Gene Ontology annotations

Catalysis of the reaction: a nucleoside cyclic phosphate + H2O = a nucleoside phosphate.

Identifier: GO:0004112
Parent terms: is a phosphoric diester hydrolase activity
Child terms with annotated genes: 3',5'-cyclic-nucleotide phosphodiesterase activity (2)
Aspect: molecular function
Evidence codes: IEA electronic annotation

Genes annotated directly (1):
- CPAR2_204810 (2',3'-cyclic-nucleotide 3'-phosphodiesterase): enables, IEA

Further genes annotated to more specific terms (2):
PDE2 PDE1
